IRF2 (interferon regulatory factor 2)
Homo sapiens, ChIP-Atlas target genes

Method: ChIP-seq peaks within 1 kb of the transcription start site, averaged over public experiments; at most 1,000 genes are listed

Genes ranked by mean peak score (1000):
XPO6, TAP2, APOL2, RBCK1, TMEM140, STRIP1, ISG15, ERAP1, SHFL, IFI35, NBN, OAS3, PARP9, DTX3L, APOL1, ZNFX1, APOL6, PARP10, TBC1D32, IFI6, PSMG4, PSME1, DNPEP, TAPBP, LSM6,
LCMT1, SP110, PRKD2, MIA3, OGFR, FMR1, DGLUCY, MTRNR2L2, XRN1, TAP1, PSMB9, ADAR, FLT3LG, HERC6, PARP14, BTN3A3, SMARCAL1, CCNT2, IFIH1, GCA, DHX58, MX1, RBM43, MTRNR2L8, RIGI,
CASP7, USP18, ISG20, PSMB8, SSBP1, DDX60L, SYNJ2BP-COX16, SYNJ2BP, POLR1B, ERAP2, PSMA3, STAT1, ZNF224, SP140L, FAM111A, SOCS1, DRAM1, BTN3A2, EIF2AK2, TRIM44, IRF2, NPAS4, PIEZO1, USF1, BTN3A1,
SAMD9, IL15RA, ADAMTS6, UBA7, PCGF5, GNA13, RNASEL, MOV10, JAK1, PANX1, SLC25A22, OTUD4, PSMB10, ZNF136, NFIC, CASP8, MCCC2, MRPL54, APBA3, STX17, TRIM56, KDSR, DDX60, IFIT3, IFIT1,
SMG6, MAGOHB, TRIM21, ATXN7, IQSEC3, PSMB1, MPC2, DCAF6, B2M, ZNF524, FIZ1, XKR7, CD274, GNAI3, PLAAT4, CIMIP5, WDR7, RGPD2, RGPD1, ASCC3, POLR3D, TMEM179B, DNAJA1, APTX, NMI,
ZNF583, GUK1, C2CD2, CMPK2, MRPL24, STAT2, LGALS3BP, AP5Z1, UBFD1, EARS2, MRPL44, GHITM, MAT2B, MOB3C, ZBTB18, NLRC5, NCLN, NUDT16, GNB4, DSTYK, TAPBPL, IFIT2, ZNF461, BLVRA, NOD1,
RBM41, FASTKD1, TRIM25, APOL3, RGS3, RIPK1, ZDHHC14, TDRD7, CDK5RAP1, ATR, WDR74, C19orf53, ZBTB11, MTF2, IPO4, CMTR1, FAM47E, ZC3H7B, RANGAP1, TOR1AIP1, PEX3, ADAT2, PRR3, GNL1, APOBEC3F,
NUF2, APOBEC3D, HTR5A, SCARB2, COPB1, UCKL1, INTS12, GSTCD, BATF2, RNF31, PSME2, PHF12, RPS7, NME1-NME2, NME1, UBE2D3, OSCAR, NDUFA3, TOP3B, NDUFC2-KCTD14, NDUFC2, TMEM101, SYNPO2, NUP153, ZNF26,
IFIT5, LRRCC1, DDO, UBR2, ETV7, GLRA1, IFITM3, GTF3C3, SF3B6, FAM228B, PCNA, ZNF165, ACSL5, PSMA5, PNPT1, DYNC1I2, SCNM1, LYSMD1, CYTH1, WSB2, USP30, PWP1, TRIP4, USP33, STAMBP,
CDK12, NEDD9, DFFA, ELK4, MPV17L2, STX16, ING4, TMEM63A, CELSR3, DNAJC19, AP2S1, ACOT7, SNX17, EIF2B4, TMEM115, ZNF221, ZNRF2, ZNF225, SNRPB2, TRIM14, PRRC2C, SLC26A1, ZNF189, MRPL50, APOBEC3G,
RPL27, FAM227B, DTWD1, G6PC3, ZNF528, CNOT1, VPS13C, BANP, MED15, IL12RB1, OPA1, ZNF76, NDUFAF5, ESF1, LNPEP, POMP, COX16, RBBP5, ZNF420, HFE, MTRNR2L9, SP100, OMA1, DAB1, ZNF268,
PHB1, TMEM242, MRPS18C, HELQ, ZBTB40, CWC25, PPP1R12B, ZNF567, APOBEC3C, RAB37, CR1L, SPRYD4, TXNDC9, MED23, EIF5B, SF3A3, PLSCR1, MTIF2, TBP, BUB1B, CRYBG1, SMG8, APH1A, CPLX2, RNF20,
LRRC59, SRFBP1, NAMPT, CHMP4B, NUDT13, SLC17A5, CYP4V2, PSMB4, PRMT5, TMEM33, NOP14, GRK4, IFTAP, IL17RC, RCN1, KBTBD6, ZC3H15, WDR36, NDUFS3, KBTBD4, FRA10AC1, VTA1, NMBR, COPS7B, USP48,
LRP2BP, C1orf159, SLC39A3, MRPS23, ANKRD17, ZSCAN31, NOL7, ZNF350, NDUFAF1, RBSN, ZNF226, SPC25, L1CAM, CLEC16A, ZNF23, N4BP2L2, TFEB, KIF13B, KMT2A, IFT56, ARLN, ZNF337, LARS2, GFM1, IRF9,
SMIM13, NEK2, DUSP10, MVB12A, ZNF529, KDM1A, POLR2J3, CCNC, RPL37, OXSR1, RUFY3, CTU1, COMMD9, SNAP47, JMJD4, KLHL18, KIF9, CCDC59, KCNH8, CCAR2, ZNF184, TTC33, AGPAT3, PSMF1, TMEM229B,
NSMCE4A, RPL38, PLEKHM3, SLC44A1, NUP54, TBL3, CEP350, ZBTB45, ZSCAN12, SLC33A1, MTRNR2L10, ZNF223, TCEANC, H4C12, MDC1, DMAP1, ZNF554, MRPL40, HIRA, BARHL1, ZNF527, ZNF140, PSMD3, DRAP1, COMMD2,
C11orf68, PRCC, DDX18, WBP4, ELF1, ORMDL3, HIKESHI, RPS20, CLP1, TSC2, NTHL1, NDUFS7, MED27, RAB5IF, UTP3, LDAH, ZNF749, SCRN3, CIRSR, PPRC1, NTAN1, EMSY, KBTBD7, PAFAH2, NUP107,
CCRL2, EFR3A, SPAG16, ZNF256, SLC35B4, ZNF570, ZNF569, RPS6KB2, MRPL21, IL7, IGHMBP2, ERLEC1, ASB3, PRRG2, NOSIP, CHGB, KANSL3, SCN11A, DCP1A, PPP1R11, ZBTB14, TMED2, RSAD2, GTF2H4, TACO1,
FANCF, NCOA3, TCEA2, TRAPPC3, CSTF1, AURKA, ZNF230, KIFC1, TRMT2A, RANBP1, TMEM208, FBXL9P, DPY19L4, MDK, SIRT4, NUP214, KRR1, DCAF10, STX18, KCTD5, ZKSCAN4, PGBD4, ILF3, EMC7, CRB1,
ZSCAN25, ABT1, TUT1, STAT3, GTF2H2, ZNF619, GTF2H2C, ZFPM2, INTS5, SDHAF3, ZNF155, ZNF286A, TMTC3, GGPS1, CEP290, ARID4B, ZC3HAV1, IL1R1, SNRPB, EIF2B3, USPL1, SCAND1, HMGB1, DNAJC24, DCDC1,
IFRD2, H4C2, EIF2D, BET1, ZSCAN22, MRPS31, MITD1, GALK2, COPS2, SASS6, GINM1, POLR1H, DHX8, AURKAIP1, ZMPSTE24, ALG10, WASHC2C, CSTF2T, BST2, ZNF235, MRPL19, TSFM, TFPT, PRPF31, EPHA10,
KSR1, NOL6, GIMAP2, CAMK2D, TRUB2, TOX4, RAB2B, COQ4, COX7C, SEC22B, BOD1L1, ATF6, MRPL1, MFF, CCP110, METTL9, CCNL1, TEFM, MMACHC, CCDC163, BMS1, COA1, SLC37A3, ZNF169, MAF1,
H4C3, UBQLN4, LAMTOR2, C5orf15, DCLRE1C, WDR45, TRAK2, STRADB, SRP54, FOXP1, DRG2, PSMD11, KLHL20, WDR24, BTRC, RETSAT, ZNF37A, CLEC2B, ZCWPW2, AZI2, BUB1, PPIP5K2, GIN1, SETDB1, C6orf89,
TLR3, RBM45, RARS1, RBM28, ZNF721, PIGG, IL15, INO80B, ATP10D, RTF2, ZNF391, AARS2, POLDIP3, EXOC2, UBOX5, FASTKD5, AHCYL2, GOT2, ATP5MC2, AAR2, RPS8, MAT1A, POLR3E, H4C15, H4C14,
TOMM7, LHFPL5, TSLIG3B, POLR2C, GTF2H2C_2, SMARCA5, TATDN3, NSL1, NR1H3, ACP2, RBM7, CHCHD3, C11orf71, SMG5, RMND1, DUS2, DDX28, DDX1, DCPH1, ZNF444, SNRPE, FAM168A, C12orf43, AP2M1, COA6,
PARP2, SNX12, RPS19, INVS, ERP44, AMER1, PPP2R5B, AQR, HAX1, SLC24A1, LMO7, INTS14, HIRIP3, MNAT1, SIRT2, NFKBIB, PNKD, GDAP1L1, AAMP, CCDC88A, RNF213, MSL3, GBA1, RPL7, RDH10,
BRF2, RALY, CDIPT, UQCC4, EIF1AD, BANF1, ZNF205, TBC1D19, RCAN1, ZNF841, UNK, C17orf75, RHEBL1, CREBL2, BACE1, STAU1, CPPED1, ZFYVE1, NUDCD1, E2F3, ZCCHC4, WTAP, SOD2, C1D, MRPL16,
AP3S2, SELENOH, FBXL19, CNIH4, WASHC4, ARSB, NEURL2, CTSA, LONP2, ABCC11, RABGGTA, NOC4L, DDX51, DYNC2LI1, CWF19L1, CALCOCO1, NFATC2IP, SCAMP1, SLC30A6, SKP2, LMBRD2, GINS3, DYNC1H1, COPS8, IFT38,
KIF15, KIAA1143, NDUFV1, ZNF212, SAR1B, BIRC5, RAD54L2, MRPS15, ATP5MF-PTCD1, ATP5MF, ACY3, EFTUD2, DNAAF19, SLC25A51, SCFD1, EPRS1, VPS25, AP5S1, TRIM34, SSNA1, SRRM1, ANAPC2, TMEM62, MRPL39, NRL,
H2AC19, H2AC18, DCAF11, ANKRD42, ACBD4, SLC25A19, RANBP2, RPS12, SEC14L1, NECAP2, TMEM102, RPTOR, PALB2, DCTN5, AGFG1, YIPF2, TIMM29, EIF3E, CCDC150, TNFRSF1B, SEC13, FAM185A, DDX19A, PPP1R12C, GSPT1,
H4C11, BORCS7, ZNF219, PSMA1, HEXIM2, NIP7, GARS1, COG8, NUS1, ZNF585A, POR, TMEM41A, TIGD1, TAMM41, EIF4E2, IDH3B, PIGU, SNAP25, COASY, STMN3, NAT10, HEXA, VPS33A, PHACTR1, PPP4R3B,
SCAMP3, TIGD6, HMGXB3, ETFDH, COPS4, C4orf46, ABHD16A, AKAP7, MICA, MTERF1, LRRC37A3, SLC38A7, ANKFY1, TRPC4AP, TTI2, EDC4, IPO13, ZNF283, ST3GAL2, ZNF2, ITGB3BP, EFCAB7, ZNF501, KPNA6, ZNF573,
CRTC2, NR2C1, AFF1, SLC4A2, CDK5, CCDC90B, SNRPC, FYCO1, CTNNBL1, BOLA1, TRMT44, TMEM186, PMM2, MRPS16, ACOX3, TRMT61B, PAXBP1, FASTKD2, ANAPC1, WBP2, TSPAN10, NPLOC4, NDUFB7, UNC80, WDR48,
ADPRS, TSSC4, RPGRIP1L, FTO, RPS13, LEMD2, MICOS13, LSG1, KATNA1, HSD11B1L, SRCAP, LOC730183, CRNKL1, CFAP61, DESI2, HES3, WDR11, RAB5C, PPP6C, SLC35A3, RTTN, POLR2J, MT2A, CTIF, ZNF112,
ALG10B, EDEM2, NOP16, HSDL2, HIGD2A, FANCD2, ZNF571, ZNF540, CRKL, MRPS14, HEATR5A, PRPF18, CCDC174, ZNF862, RWDD1, RTEL1, RPS3A, C3orf86P, PA2G4, EIF2B5, ZC3H11A, RRM1, LAMTOR5, UQCC6, MEA1,
KLHDC3, CDK11A, METTL8, DCAF17, CAPN10, ZNF84, RBBP9, SLX1B, SLX1A, RPS15, BOLA2B, BOLA2, SLC45A4, MED18, E2F6, C10orf88, SF3B5, RHOT2, GTF2B, MOB4, NR1H2, NDUFA9, AKAP3, PHF11, GORASP2,
MRPL3, FLCN, MTRNR2L6, ITPR1, TMEM230, RPL31, SRRM3, DNAJC18, YARS1, S100PBP, RPL15, NKIRAS1, UCHL5, RO60, ZNF530, SST, GSDMD, GRM1, CALCOCO2, ZCCHC8, TMEM167B, EXOSC6, ZNF850, WFDC3, TMEM222,
RIC8B, DNTTIP1, MIGA1, SOS1, PIGL, ALKBH3, TRIAP1, TNFRSF14, MMUT, MCOLN1, GMCL1, CENPQ, WDR70, TAS1R1, NOL9, PARL, GEMIN6, FRG1, ZNF180, RBM17, COX7A2, RUSF1, C18orf21, ZNF284, NDUFA12,
CAMLG, TMEM87A, SH2B1, R3HCC1, PRICKLE4, GANC, FRS3, CPQ, MAPKAPK5, UBXN4, HBD, GALM, TSEN15, RACGAP1, PPIL1, VGF, EAPP, PIWIL4, THOC6, HCFC1R1, UBA52, METAP1, HSPE1-MOB4, HSPE1, HSPD1,
HIBCH, NSUN3, DHFR2, ZNF548, NPPB, NKAP, FAM133B, COA3, CNTD1, PCBP2, GABPA, BOLA2-SMG1P6, ATP5PF, DUS3L, NRAS, TTI1, RPRD1B, MTMR9, DNAJC2, UGGT1, SPHK2, RPL18, ABCF2, ZNF383, SMYD2
